Complications of Diabetes Mellitus
Homo sapiens, Enrichr library DisGeNET

Set type: genes associated with a disease
Resource: https://www.disgenet.org

Genes (23):
AGER AKR1B1 ALB ALDH2 ATN1 CD59 FTO GAPDH HBA1 HIF1A HP IGF1 IGFBP3 IL15 LTA MARK2 MIR15A MPO NLRP3 PON1 PRKCB TNF VEGFA
